Organism: Bos taurus
Source: Gene Ontology annotations
Aspect: cellular component
Evidence codes: IBA biological aspect of ancestor; IEA electronic annotation; ISS sequence or structural similarity

Genes annotated directly (3):
- AFG3L2 (AFG3 like matrix AAA peptidase subunit 2): part of, ISS; IBA; IEA
- SPG7 (SPG7 matrix AAA peptidase subunit, paraplegin): part of, IEA
- AFG3L1 (AFG3 like matrix AAA peptidase subunit 1): part of, IEA

GO term: m-AAA complex
Protease complex of the mitochondrial inner membrane that is involved in mitochondrial protein turnover and in processing of proteins imported into mitochondria.
Identifier: GO:0005745
Parent terms: is a inner mitochondrial membrane protein complex; is a peptidase complex
